# positive regulation of ATP biosynthetic process

Organism: Rattus norvegicus
Source: Gene Ontology annotations
Aspect: biological process
Evidence codes: IEA electronic annotation; IGI genetic interaction; IMP mutant phenotype; ISO sequence orthology

Any process that activates or increases the frequency, rate or extent of ATP biosynthetic process.

Genes annotated directly (11):
- Adcy10 (adenylate cyclase 10): involved in, IMP PMID:31172217
- Hnf1a (HNF1 homeobox A): involved in, IMP PMID:20841353
- Map2k1 (mitogen activated protein kinase kinase 1): involved in, IGI with UniProtKB:P06733 (occurs in cardiac myoblast; happens during cellular response to hypoxia) PMID:15459207; IMP (occurs in cardiac myoblast; has input Eno1; happens during cellular response to hypoxia) PMID:15459207
- Myc (MYC proto-oncogene, bHLH transcription factor): involved in, IMP PMID:22629444
- Ndufc2 (NADH:ubiquinone oxidoreductase subunit C2): involved in, IMP PMID:26888427
- Ppara (peroxisome proliferator activated receptor alpha): acts upstream of, ISO
- Prkn (parkin RBR E3 ubiquitin protein ligase): involved in, IMP PMID:24096089
- Slc25a12 (solute carrier family 25 member 12): involved in, IMP PMID:19764902
- Stat3 (signal transducer and activator of transcription 3): involved in, IMP PMID:23590160
- Tafazzin (tafazzin, phospholipid-lysophospholipid transacylase): involved in, IMP PMID:20348225
- Vcp (valosin-containing protein): involved in, IEA; ISO

Genes annotated directly: involved in, ISO (6):
- Eno1 (enolase 1)
- Il4 (interleukin 4)
- Pid1 (phosphotyrosine interaction domain containing 1)
- Sirt1 (sirtuin 1)
- Tmsb4x (thymosin beta 4, X-linked)
- Trem2 (triggering receptor expressed on myeloid cells 2)

Identifier: GO:2001171
Synonyms: positive regulation of ATP anabolism; positive regulation of ATP biosynthesis; positive regulation of ATP formation; positive regulation of ATP synthesis
Parent terms: is a positive regulation of purine nucleotide biosynthetic process; is a positive regulation of ATP metabolic process; is a regulation of ATP biosynthetic process
Regulates: positively regulates ATP biosynthetic process
